Set: snRNA 3'-end processing (GO:0034472)
Species: Danio rerio
Database: FishEnrichr library GO Biological Process 2018
Set type: genes annotated to a Gene Ontology biological process

Genes (16):
- exosc2 (exosome component 2)
- exosc3 (exosome component 3)
- exosc4 (exosome component 4)
- exosc5 (exosome component 5)
- exosc6 (exosome component 6)
- exosc7 (exosome component 7)
- exosc8 (exosome component 8)
- exosc9 (exosome component 9)
- ints1 (integrator complex subunit 1)
- ints11 (integrator complex subunit 11)
- ints2 (integrator complex subunit 2)
- ints6 (integrator complex subunit 6)
- ints6l (integrator complex subunit 6 like)
- ints7 (integrator complex subunit 7)
- toe1 (target of EGR1, exonuclease)
- usb1 (U6 snRNA biogenesis 1)
